acetate-CoA ligase activity (GO:0003987)
Mus musculus, miEAA, GO Annotations indirect mature

microRNAs (8):
mmu-miR-17-5p, mmu-miR-181a-5p, mmu-miR-26a-5p, mmu-miR-324-3p, mmu-miR-466d-5p, mmu-miR-466i-5p, mmu-miR-466k, mmu-miR-466l-5p
